Organism: Homo sapiens
Source: Harmonizome dataset CTD Gene-Disease Associations
Set type: disease
Association: gene-disease associations by manual literature curation
Measurement: association by literature curation

Genes (347):
FAM184B, CHD1L, ZNF385D, PBX1, SYNE1, PLA2R1, CTNNA3, CERS6, FRMD4A, HSPA12A, NRXN3, THSD4, CXCL14, FARP1, INSR, XKR4, CSMD1, EIPR1, PCDH15, FAM184A, PATJ, ANO4, SLC2A13, BPIFA2, TMPRSS7,
CSRNP3, PRKCE, LIMCH1, HYCC1, DRD2, CDH13, ZNF606, ZNF366, RTL6, XYLT1, MYO6, FHIT, AGBL4, CCDC91, GRM7, CFTR, GRM5, POLR1D, GRIK2, PDE1C, SLC45A2, DNAH8, CDCP1, PIWIL1, NPY,
SLC10A2, APPL2, ETV6, XPO6, GBA3, PRKCH, MPP7, PRPF4, QSOX1, SLC22A3, DSCAM, DDX1, CHRM2, TENM2, ZNF804A, LRMDA, MPC1, NRCAM, RHBDD3, CHCHD3, PACS1, FAAH, C5orf63, CNR1, DOCK1,
MYO5C, GRIA4, OPRD1, AFF3, SAMD4A, COLEC12, SLK, WDR11, LDLRAD3, ABLIM1, AKAP7, CYP2D6, PARVA, SEMA6D, SPMIP5, OR51E1, C19orf18, FKBP15, CHRNA5, EHHADH, FHOD3, RAD51B, MSRA, MACROD2, ABCC4,
CSMD3, CD274, CADPS2, ATP1B1, MKNK1, SLC6A4, KLF12, ADARB2, CSRP3, TIAM2, BCAR3, PMAIP1, NME7, TTC21B, FOS, BDNF, DRD1, OPRM1, CREB1, PRL, DRD3, TH, FOSB, GFAP, GABRA1,
CYP3A4, PENK, SLC22A2, OPRK1, GABRG2, GRIN2B, JUNB, MAPK1, GRIA1, SLC6A3, CRH, EGR1, MAPK3, POMC, GRIN2A, PPP1R1B, JUN, ADORA2A, HMGCS1, TNF, TAC1, CAMK2A, PDYN, CASP3, KCNH2,
GAD1, IL2, HOMER1, CAT, HTR2C, MAOA, BAX, AKT1, CAMK4, NTNG1, GRIN1, GRM1, NR3C1, NTRK2, DRD4, MAOB, HTR1A, ELK1, GABRB2, ARC, GABRA4, GSK3B, KCNA1, FOSL2, GSK3A,
DLG4, SLC17A6, CDK5, MAPK8, MAP2K1, IFNG, PVALB, ABCB1, CYP2C19, NFKB1, MAP2K2, APP, GAL, HPCA, GRIA2, CCK, CMTM5, FAS, PLCD4, TMEM125, DUSP1, GDNF, COMT, CYP2C9, NUPR1,
GRIA3, NDUFV2, CX3CL1, GABRB3, CES2, SREBF2, CYP1A2, RELA, TRH, RASGRF1, HTR2A, SHOX2, IL4, DUSP6, VEGFA, GAD2, GDPD3, BCL2, MAP2, NTS, NFKBIA, GABRD, PLP1, SLC18A2, CYP2E1,
ATP6V1B2, GPR88, AVP, SRC, ADORA1, GNAI2, GRIN2C, NOS2, EEF1A1, CTNNB1, STAT6, JUND, IL6, ADCY5, EFHD1, LMO7, RELN, GAPDH, SOD1, RGS2, CHRNA4, ARPP21, PRKCB, CTSD, CHRNA3,
GSTP1, FGF2, HSP90AA1, MAPK14, SYT9, EGR3, PRKCD, SLC1A2, PPP3CA, GRIK5, SLC17A7, SLC32A1, HSPA5, NR4A1, FXYD7, CBLN1, IL1B, PDE10A, UBC, GOT2, GABRA2, CCT2, MBP, OXT, RGS9,
PRKCZ, FYN, BCL2L1, LEP, MMP13, MAP1B, CYP2C8, ARPP19, NGF, CRTAC1, CCKBR, NR0B2, SERPINA3, CTSB, IL10, STXBP1, HTR3A, GABRB1, PLAT, REM2, G6PC3, PARP1, GAP43, XDH, LIN7C,
PCSK1N, FOSL1, PRR18, NSF, TPI1, EYA2, SERTAD4, UGT1A1, PRRC2A, SREBF1, PHB1, CCL2, RAC1, RYR3, SYT4, ANO3, ALDH1A1, INS, LRRFIP1, NEFH, GRM3, ADCY8, HDAC3, CARTPT, GH1,
ASNS, NOS1, ST13, MAP2K5, PRKCG, SLC6A2, PTGS2, AP2B1, MAP1A, LHB, CCND1, LDLR, KCNIP3, GRIN2D, PRKCA, CALCA, CTSK, HTR1B, INHA, HIGD1A, EIF4EBP1, TP53

Set: Substance-Related Disorders
Link: http://ctdbase.org/detail.go?type=disease&acc=MESH:D019966
